Organism: Homo sapiens
Source: Enrichr library DisGeNET
Set type: genes associated with a disease
Resource: https://www.disgenet.org

Genes (14):
- ABCB4 (ATP binding cassette subfamily B member 4)
- ALDH7A1 (aldehyde dehydrogenase 7 family member A1)
- APAF1 (apoptotic peptidase activating factor 1)
- ATP8B1 (ATPase phospholipid transporting 8B1)
- BCS1L (BCS1 ubiquinol-cytochrome c reductase complex chaperone)
- HSD11B2 (hydroxysteroid 11-beta dehydrogenase 2)
- IL1RN (interleukin 1 receptor antagonist)
- IL6 (interleukin 6)
- KCNQ1 (potassium voltage-gated channel subfamily Q member 1)
- MIR23B (microRNA 23b)
- MIR27B (microRNA 27b)
- OXT (oxytocin/neurophysin I prepropeptide)
- PTPRC (protein tyrosine phosphatase receptor type C)
- RPL11 (ribosomal protein L11)

Gene set: Fetal Distress
